GO term: attachment of mitotic spindle microtubules to kinetochore
Species: Dictyostelium discoideum
Database: Gene Ontology annotations
Description: The cellular process in which spindle microtubules become physically associated with the proteins making up the kinetochore complex in mitosis.
Identifier: GO:0051315
Synonyms: attachment of spindle microtubules to kinetochore involved in mitosis; attachment of spindle microtubules to kinetochore involved in mitotic sister chromatid segregation; attachment of spindle microtubules to mitotic chromosome
Parent terms: is a attachment of spindle microtubules to kinetochore; is a mitotic cell cycle process; part of mitotic metaphase chromosome alignment
Aspect: biological process
Evidence codes: IBA biological aspect of ancestor; IEA electronic annotation

Genes annotated directly (2):
- mad1 (mitotic spindle assembly checkpoint protein 1): involved in, IBA
- ndc80 (kinetochore protein Ndc80): involved in, IEA; IBA
